# autophagosome lumen

Organism: Aspergillus nidulans FGSC A4
Source: Gene Ontology annotations
Aspect: cellular component
Evidence codes: IDA direct assay

The volume enclosed within the autophagosome double-membrane.

Genes annotated directly (1):
- uapA: located in, IDA PMID:20002879

Identifier: GO:0034423
Synonyms: autophagic vacuole lumen
Parent terms: is a vacuolar lumen; part of autophagosome
